# hsa-miR-204

Organism: Homo sapiens
Source: Harmonizome dataset TargetScan Predicted Conserved microRNA Targets
Set type: microRNA
Association: target gene-microRNA associations predicted using conserved miRNA seed sequences
Measurement: association by computational motif search

Genes (656):
LRMDA, SMIM13, DCUN1D3, SPRYD7, SLC37A3, DNAJC13, PPARGC1A, FRAS1, SLC43A1, KXD1, MRPS17, POLA1, GSPT1, SF3B1, TTYH1, NOVA1, PPIC, PHOX2B, VWA8, SSRP1, ALPL, ZNF793, CAMK1, FHIP1B, ZNF629,
RSPO4, CHP1, EFNB3, RAB10, PKHD1L1, ESRRG, POU2F2, RNF217, ZNF423, EPHA5, AP1S2, EPHA7, DNM2, EPHB2, IPO8, RELL1, FRS2, PRRX1, ANKRD13C, NTRK2, RREB1, ZNF521, TGFBR2, NRBF2, SLC16A6,
EEF1E1, C9orf72, HSPH1, CLIP4, LATS1, MTMR7, MLLT3, C2CD2, ST7, EZR, ATF2, RHOBTB3, LRRC40, RIMS2, HCAR2, HNRNPA2B1, GCSAM, CSRNP2, SAMD5, ACADL, HHEX, EPHB6, ZBTB7C, FARP1, HAPLN1,
RHOT1, DDX18, PLXNA2, AP2A2, TCHH, HSD17B2, RPS6KA5, WWC3, FAM177A1, CACNG2, RAB22A, XRN1, SASS6, CCNY, CHN2, HOOK3, LMOD3, AGBL4, DPF1, COL5A3, PPCS, GP2, DHH, SIX1, IGF2R,
KMT5A, GPC3, TMEM178B, VEZT, TOX3, JARID2, ARCN1, GATD3, KHDRBS3, CHD5, SOCS6, HGSNAT, SDHAF1, TCF12, NCOA7, GRIN2B, RAB40B, DVL3, SSR3, THRB, FJX1, HCAR3, B3GNT5, SEC24D, AP1S1,
RRM2, SLA2, ZMYND8, SHC1, PDE4A, MME, RPS6KC1, LSM5, BMPR1A, BTBD1, SH3PXD2A, NEUROG2, SEC61A2, RHOBTB1, ZBTB7A, TRIM41, SHF, TCP11L1, ANGPT1, NXPH4, ARHGEF33, AK4, FBN2, BIN1, GRM1,
RTKN2, SIRT1, SMOC1, HMX1, ZDHHC14, TNFAIP8L2-SCNM1, DMTF1, TPPP, GRPR, FNIP1, SCNM1, RGS16, BCL2, NFATC3, RBMX2, CCDC120, ARHGAP10, TOMM70, GTPBP2, MAP1LC3B, TPM3, AMOT, HAPSTR1, UBE2J1, GLIS3,
FOXC1, REEP1, SFXN2, SDHD, AGK, CDC42, ARX, CREB5, ISM1, ZNF654, FAM168B, MANEAL, ADCY6, PPM1K, GMEB1, METAP1, OGT, ARAP2, RICTOR, DNAAF9, MAPRE2, MAP3K3, VHL, ZNF282, TRIP12,
AP1S3, MARCHF3, FBXW2, AKAP1, FBXO9, SCRT2, KANSL2, LRRC8D, IPO5, NXPE3, DLG5, HOXC8, GABBR2, NR3C1, SPRED1, DEDD2, JAK2, XKR9, LRRC55, TMEM164, ELAVL3, INO80D, SLC17A7, ABRAXAS2, TUB,
CD5, RNF170, CCDC6, SLF2, SMC2, TTC23, CA11, RAB1A, PID1, PCYT1B, HYCC1, JRKL, SCML2, ANGPTL2, MCC, BHLHE22, BRD4, SGIP1, HMGA2, FBXW7, NPTX1, NBR1, FAM107B, CCNT2, ENDOU,
PPP3R1, SLC10A7, FOXK2, NBEA, FUBP3, YIPF6, SLC44A5, PRTG, LRP2, ITPR1, TMEM87B, IL12RB2, SOCS7, TMEM64, ATP2B1, ATP13A4, ESYT2, P3H2, ATXN10, KHDRBS1, EFEMP2, RELT, HDAC9, AP3M1, NOS1AP,
BCL9, SMIM10, GPT2, CDK13, CELSR3, MON2, ELOVL6, TPRG1L, TFEC, YARS1, BRPF3, MGAT3, RIN3, CDC7, ZFP91, MBTPS2, CAPRIN1, CRTAP, TAF5L, SMC6, USP47, NDRG3, GUCD1, SLC39A11, TCF20,
P2RX7, TP53INP1, MCCD1, SAMD4A, ELAVL2, RPS6KA3, GAPVD1, DBH, ZCCHC24, DBT, VAX2, PDGFRB, SOS1, SZRD1, MLXIP, WDFY3, CCND2, RUNX2, ARHGAP29, BBS4, DTX1, TMEM255A, ZFHX4, IGFBP5, MAN1A2,
NRG3, MDN1, DGKG, MYO10, LAMP1, PIP4K2B, YWHAZ, CHMP3, ATXN7L1, RNF103-CHMP3, MMAA, TAB3, DYRK1A, DTD2, RANBP2, GPBP1L1, TMOD3, NEK6, IRF2BP2, GABRB3, CTNNBIP1, TENM4, SEPTIN11, ANKRD13A, XPO5,
FLVCR2, POLR2F, UBA6, TMEM181, TMEM132D, CDH2, MAFG, EPS8, GCNT2, SOX11, RBM15B, SNX13, FLT3, TLK1, ANKRD12, KLF12, SATB2, SLC35B3, RAP2C, TRMT9B, DLG1, RNF157, SEC22A, LFNG, DCC,
IL23A, SLC7A14, PTPRJ, NRARP, RUBCN, PDPR, TNFRSF8, TAOK1, EIF1, MFSD11, BLOC1S5, RBM24, KLF3, IRF6, RBBP5, ZNF335, CRKL, BIRC6, SLC12A6, SIX2, GORAB, ARHGEF37, OPCML, DNAJB1, NR4A2,
ELF2, CCND1, POC1B-GALNT4, ATG7, SOX4, EPHA1, TET2, BDNF, SPARC, M6PR, ZSCAN12, EAF1, GALNT4, MMGT1, MYT1L, BAZ2A, PPP1CC, MTMR6, SORT1, RNF185, CPLX2, BTBD7, ROR2, GET4, JPH3,
SMCO4, PTPRD, LINC03042, GDNF, WNT4, ARL5A, ROBO1, FRMD5, ESR1, NIPBL, XKR7, B3GNT1, NABP1, CUL4B, TGFBR1, TMEM26, BARX2, DENR, NMT1, BCL9L, NYAP2, TCF7L1, NPAS3, SCN2B, MYO1C,
MEIS1, THSD4, TCF4, CPD, ATP8B1, C2orf68, MVB12B, CNNM4, MALL, RNF24, RAB33B, ZDHHC17, DCAF8, MAPK1IP1L, ISY1, MRPL17, GGA2, GPM6A, ARL8B, SLITRK4, ACSL4, SLC22A6, TTBK1, NQO1, CAMTA1,
PHF13, DPYSL3, RDH11, RERE, CORO1C, CCDC8, CPNE8, SPRY3, AKAP19, MIDEAS, HAS3, GCC1, PRDM10, VAPB, UNC5B, KCTD20, KCNH8, NR3C2, FAM117B, RAP1GAP2, PABIR2, P4HB, TFAP2A, CNP, MBNL1,
OSR1, SAMD12, VASH1, ARL4C, SRPK2, TMEM220, ATF7, UBN2, GRAMD4, ZCCHC14, SP6, NALF2, CSRNP3, SKI, AGPAT4, TTC28, TRIM2, TGOLN2, PTPN11, IGF2BP3, BCL2L2, KMT2D, TIGAR, ZEB1, ZNF48,
EFNA5, NUAK1, ECE1, ANXA11, NOTCH2, WDR82, BCL7A, NRP1, ARHGAP26, TMT1A, USF3, DESI1, PDCD6IP, WNK1, ZNRF1, ATXN1, TRA2B, PALM2AKAP2, PDK3, EPC2, TNRC6B, TFAP2B, DCX, RAB14, PRR11,
ARL5B, BCL11B, TRPC5, NPR3, SASH1, DCP1A, CAMK2D, WIPF2, MAPK1, PHLPP2, VPS53, YPEL2, TRAM2, LCOR, SH3TC2, SIN3A, LSAMP, SMARCA5, UBE2R2, RASSF5, CDC25B, ANKFY1, IL6ST, PANK1, CIMAP1D,
ZNRF3, PEG10, CLCN5, PGAP1, EDEM1, PPP1R9A, AFAP1, KDM2A, HELZ, CEP68, ZBTB21, IL6R, IER5L, ZNF470, MAP3K13, ARHGAP5, ANKH, TRPS1, RC3H1, LYRM2, SLC22A3, CREB1, NEXMIF, BCL11A, LRP8,
DUSP19, TANC2, ERGIC1, NEMP1, EIF4EBP2, ELL2, ZBTB34, CCSER1, LRRC8C, NFAT5, BCAT1, MYRF, DNAL1, NFIA, MFAP3L, PPM1E, IKZF2, PSKH1, TSPYL4, HS2ST1, AAK1, PHF19, SEC22C, ADAM12, RIMKLA,
PTGR3, AGAP2, ZDHHC21, ZFHX3, RBSN, TRIQK, XPO4, KCNA1, RUNX1T1, ZNF24, CLCN4, SP1, CNTNAP2, PCGF3, NSL1, MEX3A, POU2F1, PRRG1, ZNF148, LEPROT, UNC5C, LARP4B, SGCD, SGPL1, SMAD4,
PTGIS, FAT3, MAPT, PTCH1, SLC24A2, LRRC58

Link: http://www.targetscan.org/cgi-bin/targetscan/vert_70/targetscan.cgi?mirg=hsa-miR-204
